Organism: Homo sapiens
Source: GenCC gene-disease validity submissions

Genes (1):
- GLS (glutaminase): strong (autosomal recessive, Labcorp Genetics (formerly Invitae)) PMID:29302074 PMID:29468182; strong (autosomal recessive, PanelApp Australia) PMID:30239721 PMID:30575854

Disease: global developmental delay, progressive ataxia, and elevated glutamine
Identifier: MONDO:0032733
